establishment of glial blood-brain barrier (GO:0060857)
Drosophila melanogaster, FlyEnrichr library GO Biological Process 2018

Set type: genes annotated to a Gene Ontology biological process

Genes (16):
Nrg, pasi1, nrv2, loco, Galphao, sinu, pck, Galphai, cora, Nrx-IV, kune, pasi2, moody, gcm, Mdr65, Cont
